# cercus

Organism: Drosophila melanogaster
Source: FlyBase phenotype annotations (phenotypic class, or the anatomical structure affected)

Paired tergite that lies immediately lateral to the anus in males. There are two of these in a male individual.

Genes whose perturbation gives this phenotype (18):
- thvd (thick vein delta): thvd<1>
- lin (lines): lin<unspecified>
- en (engrailed): en<59> (somatic clone) PMID:6152896; en<57> (somatic clone) PMID:6152896
- dsx (doublesex): dsx<M> (female); dsx<T> (female); dsx<D> (female)
- sim (single-minded): sim<unspecified>; sim<J1-47> PMID:12221007; sim<1>
- ix (intersex): ix<2> PMID:7789766; ix<2> (ectopic) PMID:12448853; ix<1> (ectopic) PMID:12448853; 3 more
- vir (virilizer): vir<ts> (heat sensitive) PMID:28305793
- Abd-B (Abdominal B): Abd-B<05649> PMID:8244010
- fkh (fork head): fkh<unspecified>
- Dll (Distal-less): Dll<17> (somatic clone) PMID:10476966; Dll<3> (male) PMID:10446270; Dll<14> (male) PMID:10446270; 1 more
- hh (hedgehog): hh<αTub84B.PB> PMID:9799432; hh<4> PMID:9799432; hh<αTub84B.PB> PMID:27747421; 1 more
- bi (bifid): bi<omb-282> PMID:10446270
- dpp (decapentaplegic): dpp<αTub84B.PG> PMID:27747421
- Pka-C1 (Protein kinase, cAMP-dependent, catalytic subunit 1): Pka-C1<B3> PMID:9006081
- sx (sexcombless): sx<1> PMID:28305057
- smo (smoothened): smo<3> (somatic clone) PMID:10446270
- sge (shifted genitals): sge<1>
- wg (wingless): wg<Act5C.PS> PMID:27747421

Identifier: FBbt:00004844
Synonyms: abdominal tergite 10; anal plate
Parent terms: is a abdominal tergite; is a periphallic sclerite; part of male analia
